# cfa-miR-8897

Organism: Canis lupus familiaris
Source: miRDB v6.0
Method: targets predicted by MirTarget, scored from 50 to 100; a score above 80 is most likely real

Predicted targets, score 80 to 90 (4):
XPO1 RAD23B PRPS2 SUMO1

Transcript models since retired from RefSeq, score 80 or more (3):
XM_005626139 XM_005641117 XM_005641118
